Transcription factor: HDAC6 (Histone deacetylase 6)
Species: Drosophila melanogaster
Database: TransmiR v3, ChIP-seq

Level 1: binding at a predicted promoter (118):
- dme-mir-79
- dme-mir-318
- dme-mir-2494
- dme-mir-996
- dme-mir-33
- dme-mir-4977
- dme-mir-4978
- dme-mir-184
- dme-mir-8
- dme-mir-1016
- dme-mir-4951
- dme-mir-9384
- dme-mir-9382
- dme-mir-1005
- dme-mir-970
- dme-mir-11182
- dme-mir-4984
- dme-mir-10404
- dme-mir-9370
- dme-mir-92b
- dme-mir-2498
- dme-mir-4975
- dme-mir-1003
- dme-mir-3641
- dme-mir-2501
- dme-mir-9b
- dme-mir-2b-1
- dme-mir-3644
- dme-mir-4952
- dme-mir-982
- dme-mir-3643
- dme-mir-276a
- dme-mir-973
- dme-mir-4912
- dme-mir-4940
- dme-mir-1013
- dme-mir-2283
- dme-mir-974
- dme-mir-11
- dme-mir-1006
- dme-mir-92a
- dme-mir-4954
- dme-mir-1012
- dme-mir-4968
- dme-mir-2489
- dme-mir-4948
- dme-mir-4918
- dme-mir-310
- dme-mir-4971
- dme-mir-988
- dme-mir-313
- dme-mir-4967
- dme-mir-972
- dme-mir-281-2
- dme-mir-9379
- dme-mir-980
- dme-mir-994
- dme-mir-193
- dme-mir-263a
- dme-mir-4987
- dme-mir-2493
- dme-mir-2496
- dme-mir-190
- dme-mir-998
- dme-mir-276b
- dme-mir-967
- dme-mir-9377
- dme-mir-13b-2
- dme-mir-2500
- dme-mir-4961
- dme-mir-125
- dme-let-7
- dme-mir-4962
- dme-mir-4911
- dme-mir-9375
- dme-mir-4960
- dme-mir-281-1
- dme-mir-4972
- dme-mir-375
- dme-mir-7
- dme-mir-4957
- dme-mir-306
- dme-mir-966
- dme-mir-993
- dme-mir-991
- dme-mir-3642
- dme-mir-303
- dme-bantam
- dme-mir-965
- dme-mir-4965
- dme-mir-1015
- dme-mir-999
- dme-mir-308
- dme-mir-iab-4
- dme-mir-995
- dme-mir-4974
- dme-mir-312
- dme-mir-4944
- dme-mir-9380
- dme-mir-279
- dme-mir-992
- dme-mir-4943
- dme-mir-1010
- dme-mir-100
- dme-mir-4949
- dme-mir-9372
- dme-mir-9374
- dme-mir-3645
- dme-mir-4941
- dme-mir-311
- dme-mir-9388
- dme-mir-10
- dme-mir-iab-8
- dme-mir-9c
- dme-mir-4969
- dme-mir-4964
- dme-mir-9369
- dme-mir-4946
